Organism: Rattus norvegicus
Source: Gene Ontology annotations
Aspect: cellular component
Evidence codes: IEA electronic annotation

Genes annotated directly (2):
- Spata31 (spermatogenesis associated 31): located in, IEA
- Zp3r (zona pellucida 3 receptor): located in, IEA

GO term: acrosomal lumen
The volume enclosed within the acrosome membrane.
Identifier: GO:0043160
Parent terms: is a secretory granule lumen; is a lysosomal lumen; part of acrosomal vesicle
